Organism: Dictyostelium discoideum
Source: Gene Ontology annotations
Aspect: biological process
Evidence codes: IEA electronic annotation

Genes annotated directly (1):
- krsA (MST subfamily kinase): involved in, IEA

Further genes annotated to more specific terms (2):
DDB_G0269370, vasP

GO term: protein tetramerization
The formation of a protein tetramer, a macromolecular structure consisting of four noncovalently associated identical or nonidentical subunits.
Identifier: GO:0051262
Synonyms: protein tetramer assembly; protein tetramer biosynthesis; protein tetramer biosynthetic process; protein tetramer formation
Parent terms: is a protein complex oligomerization
Child terms with annotated genes: protein homotetramerization (1); protein heterotetramerization (1)
